# acetylesterase activity

Organism: Aspergillus nidulans FGSC A4
Source: Gene Ontology annotations
Aspect: molecular function
Evidence codes: IBA biological aspect of ancestor

Catalysis of the reaction: an acetic ester + H2O = an alcohol + acetate.

Genes annotated directly (1):
- ANIA_06555 (putative hydrolase, alpha/beta fold family): enables, IBA

Further genes annotated to more specific terms (3):
- AN2528
- ANIA_10277 (putative alpha-L-rhamnosidase B)
- ANIA_02834 (rhamnogalacturonan acetylesterase)

Identifier: GO:0008126
Parent terms: is a short-chain carboxylesterase activity
Child terms with annotated genes: rhamnogalacturonan acetylesterase activity (3)
